# IRAK3 (interleukin 1 receptor associated kinase 3)

Organism: Homo sapiens
Source: KEA3, PIPs library
Content: binding partners predicted by PIPs

Interacting proteins (15):
TLR3, TLR7, FADD, TLR5, MYD88, TLR4, CFP, UNC5C, IRAK4, LRRC8D, TNFRSF1B, NLRC4, TLR2, TLR10, RIPK2
